Organism: Candida tropicalis MYA-3404
Source: Gene Ontology annotations
Aspect: biological process
Evidence codes: IEA electronic annotation

Genes annotated directly (1):
- ZSF1 (Zsf1p): acts upstream of or within, IEA

Further genes annotated to more specific terms (4):
CTRG_02403 CTRG_04851 DCP2 PUF3

GO term: regulation of mRNA catabolic process
Any process that modulates the rate, frequency, or extent of a mRNA catabolic process, the chemical reactions and pathways resulting in the breakdown of RNA, ribonucleic acid, one of the two main type of nucleic acid, consisting of a long, unbranched macromolecule formed from ribonucleotides joined in 3',5'-phosphodiester linkage.
Identifier: GO:0061013
Parent terms: is a regulation of catabolic process; is a regulation of gene expression; is a regulation of mRNA metabolic process
Regulates: regulates mRNA catabolic process
Child terms with annotated genes: regulation of mRNA stability (4); positive regulation of mRNA catabolic process (1)
